# resistance to chemicals: normal (ethyl methanesulfonate)

Organism: Candida albicans SC5314
Source: Candida Genome Database phenotype annotations

Genes whose perturbation gives this phenotype (1):
- RFX2 (Rfx2p): null, homozygous diploid, classical genetics PMID:19252121

Parent terms: is a resistance to chemicals: normal
